imidazole-containing compound catabolic process
Homo sapiens, Harmonizome dataset GO Biological Process Annotations 2025

The chemical reactions and pathways resulting in the breakdown of imidazoles, five-membered organic heterocycle containing two nitrogen atoms at positions 1 and 3, or any of its derivatives; compounds containing an imidazole skeleton. (Gene Ontology, GO_0052805)

Link: http://amigo.geneontology.org/amigo/term/GO:0052805
Set type: biological process
Association: gene-biological process associations from curated gene annotations
Measurement: association by literature curation

Genes (7):
AMDHD1, CARNMT1, CARNS1, HAL, HECA, HNMT, UROC1
